natural killer cell mediated cytotoxicity
Mus musculus, miEAA, miRPathDB GO Biological process mature

microRNAs (6):
mmu-miR-378a-3p mmu-miR-148b-3p mmu-miR-148a-3p mmu-miR-1960 mmu-miR-509-5p mmu-miR-152-3p
